# Sacm1l

Organism: Mus musculus
Source: miEAA, miRTarBase mature

microRNAs (4):
mmu-miR-15a-5p, mmu-let-7b-5p, mmu-miR-9-5p, mmu-miR-758-3p
